Phenotype: Shivering
Species: Homo sapiens
Database: Human Phenotype Ontology gene annotations
Description: Involuntary contraction or twitching of the muscles.
Identifier: HP:0025144
Synonyms: Shuddering
Parent terms: is a Constitutional symptom
Child terms with annotated genes: Rigors (2)

Genes with this phenotype in their diseases (4):
- CD28 (CD28 molecule): Sézary syndrome (ORPHA:3162, occasional)
- CHRNA2 (cholinergic receptor nicotinic alpha 2 subunit): autosomal dominant nocturnal frontal lobe epilepsy 4 (OMIM:610353)
- CTLA4 (cytotoxic T-lymphocyte associated protein 4): Sézary syndrome (ORPHA:3162, occasional)
- TNFRSF1B (TNF receptor superfamily member 1B): Sézary syndrome (ORPHA:3162, occasional)

Further genes annotated to more specific terms (2):
- HADHB (hydroxyacyl-CoA dehydrogenase trifunctional multienzyme complex subunit beta)
- HADHA (hydroxyacyl-CoA dehydrogenase trifunctional multienzyme complex subunit alpha)
